Organism: Homo sapiens
Source: Orphanet rare diseases and associated genes

Associated genes (1):
- GBE1 (1,4-alpha-glucan branching enzyme 1): disease-causing germline mutation(s)

Disease: Glycogen storage disease due to glycogen branching enzyme deficiency, adult neuromuscular form
Identifier: ORPHA:308712
Parent terms: is a Glycogen storage disease due to glycogen branching enzyme deficiency
